TAOK3 human kinase ARCHS4 coexpression
Homo sapiens, Enrichr library ARCHS4 Kinases Coexp

Set type: genes whose expression correlates most with the named gene across public RNA-seq samples
Resource: http://amp.pharm.mssm.edu/archs4

Genes (299):
CNPY1, RP11-680G24.4, GALNT16, ARHGAP39, LRRC70, PDXP, PRR13P2, CEP164P1, CFAP210, AL354828.2, PCDH8, RPH3AL, ATF3, RP11-347C12.1, AC007279.2, GAREM2, PHLDB3, PHF20, RP11-503N18.5, SMYD2, IRX5, RP11-39C10.1, TSPAN18, COL23A1, RP11-281O15.7,
RIT2, ALKBH2, RP11-371E8.4, LSM8, GIMAP2, GLUD2, COMMD1, PAXIP1, R3HDM1, RP11-266L9.1, HMGN1P38, TMEM268, POLR2F, PCDHGA5, RPS8P10, CHM, FMC1, GCSAML, NAP1L2, CARD6, LAMB4, AMIGO3, ST6GALNAC3, RPSAP26, RP11-630I5.1,
MTND4P30, DZANK1, B3GNT4, ZNF546, KCNAB3, SNIP1, LIPT1, CTD-3088G3.8, SLC47A1, CEACAM22P, PDCD6IPP2, TATDN1, BTBD17, NF1P9, RGSL1, TTC32, HMGN2P4, SDHAF1, HAUS5, SMG1P4, B3GALT1, CTB-52I2.4, FAM110D, RP11-49C9.2, ACSM6,
COX20, ELP6, LUC7L2, CTD-2026D20.3, MSL3B, GGNBP2, AC009245.3, RPSAP14, SHLD2P1, BUB1B-PAK6, NSUN6, PITHD1, AC083899.1, MXI1, LRRC37B, AC005752.10, RPL9, SELENOWP1, NME6, HTR1D, AC105052.1, STX8, FAM30C, AGGF1, ENPP7P7,
ASB3, ZNF321P, RASL10B, UCP1, KCNB2, ILDR2, CIMIP5, PABPC3, COQ4, GTF2H2B, EIF4A1P5, SRSF12, NKX6-1, APOO, HMGN1P18, TMEM266, ZNF226, RP11-983G14.3, ELMO1, RP11-10G12.2, DPM3, RP11-39H3.1, PDSS1, VMA22, PPIAP26,
CTD-2248H3.1, RND2, CARF, CYP4F62P, ZNF527, HYI, EN1, SCNN1D, CINP, AF111168.1, PDZD11, KAT6A, BRAP, ANKRD6, RP11-302B13.1, XXBAC-BCX105D18.9, DAQB-143M3.10, COMMD4, FOXP3, RP11-464D20.2, RP11-235E17.2, PPT2-EGFL8, SLC19A4P, AP003068.18, AC068134.10,
TVP23B, LIN37, RP11-339B9.1, KLHL22, MED15P9, TEN1, UBE2L5, CD99P1, ZNF90P3, RRP7BP, MKRN3, CCDC169-SOHLH2, NPHP3-ACAD11, NAGS, RNPC3, C1orf174, FEZ1, MIR1915HG, RABL2A, RP11-7G12.1, BCL2L11, AGBL4, LYSET, SPSB1, TIAM2,
LCA5, ABITRAM, RP11-490K7.1, AC073410.1, SRSF5, CIDECP1, AKAP8, AL137860.1, CTB-167G5.6, DPH1, FAM30B, CHURC1, KMT2E, NDUFAF1, AL365181.1, GANC, PTRH2, CTBP2P4, GNAQP1, KCTD1, TSTD2, TPRXL, WDR41, CHCHD3, LENG9,
DHTKD1, LCMT1, SULF1, POU6F1, CHAC2, PGAM1P5, TRMT10A, SLIRP-OT1, NKX2-2, RP11-723O4.6, PTAR1, MOV10L1, RP11-1012A1.4, KLF2P2, CICP27, TRAPPC11, EEF1A1P4, RNF212, RP11-175E9.2, HEATR5A, ZNF800, SPECC1, SOX2, PIH1D2, ZSWIM3,
TBC1D26, HSP90AB7P, LHPP, RP11-123C21.2, TRAM1L1, C1orf167, PPIAP16, ULK2, SDHAF3, DCAF17, PBX4, RP11-365F18.3, SKINT1L, TCEAL7, UBE3D, VEPH1, CTB-75G16.1, ZNF454, GNG10, FAM216A, NTN5, NAPEPLD, RPS27A, RPL6P2, IFNAR2,
FAM9A, PTPRN2, RPL21P135, KIAA0753, LRRC37A, IRX3, RPL12P8, SLC19A1, ZNF281, ATAD2B, TOX3, ZNF830, RP6-159A1.2, RP11-162A23.5, MAML2, RPS3, RP11-231P20.2, TMEM95, TMSB15B, RP11-820K3.3, RP11-475I24.9, ACAP1, AAMDC, AC073055.2, DCAF12L2,
EIF2S2P5, AC009065.1, NEMF, EVI2A, PDE4B, CA5B, NDUFV3, RP11-641C17.1, UBA52, EPC1, MLH3, HES5, KIF9, RPS3A, SEPTIN6, TRIM73, LRRC53, RP11-927P21.5, OTX1, GTF2IRD2P1, PDXDC2P, RP11-401E9.3, RPL34P34, RPS6P21
